GO term: negative regulation of Rho protein signal transduction
Species: Saccharomyces cerevisiae S288C
Database: Gene Ontology annotations
Description: Any process that stops, prevents, or reduces the frequency, rate or extent of Rho protein signal transduction.
Identifier: GO:0035024
Synonyms: down regulation of Rho protein signal transduction; down-regulation of Rho protein signal transduction; downregulation of Rho protein signal transduction
Parent terms: is a regulation of Rho protein signal transduction; is a negative regulation of small GTPase mediated signal transduction
Regulates: negatively regulates Rho protein signal transduction
Aspect: biological process
Evidence codes: IBA biological aspect of ancestor; IGI genetic interaction; IMP mutant phenotype; IPI physical interaction

Genes annotated directly (5):
- LRG1 (GTPase-activating protein LRG1): involved in, IGI with RHO1 PMID:11447600; IGI with SAC7 PMID:11713681; IGI with ROM2 PMID:11713681; IMP PMID:11713681
- BEM3 (GTPase-activating protein BEM3): involved in, IGI with CDC24 PMID:17914457; IGI with BEM2 PMID:17914457; IMP PMID:17914457; IPI with CDC42 PMID:17914457
- BEM2 (GTPase-activating protein BEM2): involved in, IGI with BEM3 PMID:17914457; IMP PMID:17914457
- SAC7 (GTPase-activating protein SAC7): involved in, IGI with ROM2 PMID:9038344; IGI with BAG7 PMID:9038344; IBA
- BAG7 (GTPase-activating protein BAG7): involved in, IGI with ROT2 PMID:12207708; IGI with SAC7 PMID:12207708; IGI with ROT1 PMID:12207708; IBA
